TRPS1 (transcriptional repressor GATA binding 1)
Homo sapiens, ChEA3 tissue library, lymphatic

Content: genes co-expressed with the factor in samples of this tissue

Co-expressed genes (300):
ZBTB7C, TFCP2L1, SCGB1D2, SLC25A3P1, MAGEC1, MMP7, ITGB8, IGLV2-14, CCDC6, WNK1, RP11-740N7.3, WT1, FBXO32, MAGEA11, XAGE2, PKP2, LL0XNC01-73E8.1, IGLJ2, FOLR1, IGKV2D-28, SGPL1, EHF, LYPLA2P3, MMP20, NDP,
C6orf15, FAM110C, PHACTR3, ESR1, CTC-447K7.1, CYCSP53, MAGEB4, OR51H2P, SPAG11B, IGKV1-17, KLK6, USP9X, IGKV1-5, RP11-351I24.3, IGHV2-5, RP11-350D17.3, RP11-927P21.12, DUSP5P2, AF186192.5, PRKX, KCNB1, RP13-644M16.5, FBXO21, KLK7, CLEC5A,
AMY1C, GLOD5, MTCO2P12, ST6GALNAC5, RP11-344N17.11, RP11-632K20.8, CLPSL1, MAN1A2P1, KLK5, IGLV2-34, SPON1, ATP6V1B1, RNF150, IGLV3-30, FGD4, VPS13D, SNX27, MRPL35P4, SCNN1A, FKBP5, PCDHA12, DICER1, OR1N1, AC004004.2, PPP1R14C,
SYNE2, REST, NPFFR1, TFAP2C, BHLHE41, RP11-98H4.1, SCGB1D1, ZNF840P, IGHV3-74, PPARGC1B, RP11-22K10.1, LGR4, AC139103.1, ASH1L, CDH6, FOXO3, IGKV2-40, RP11-175B9.3, RP11-640N20.5, SIMC1, OR10A6, IGLV7-43, ST6GALNAC2, RP11-342L8.2, IGLV3-17,
CCNG2P1, IGKV2D-30, RP11-545A16.3, NSD1, MSR1, RUNX1, SAMD12, PCDH19, GRAMD2A, RP11-159H20.3, IGHV3-23, PRUNE2, USF3, AC226119.4, AC005033.6, IGKV3D-15, VN1R21P, AC006427.2, AKAP19, IGLV3-1, IGLV1-40, RP11-803B1.2, TNRC6B, IGKV1-33, ATXN3,
ADORA3, SFT2D2, KLK13, KIAA1328, ALMS1, HLA-DPA1, COX6CP13, CLDN16, FRK, AKAP3, CTD-2339M3.1, CDH16, EPPK1, MTCO1P12, CCDC125, BRD10, RP11-8P13.1, ERP27, POU2F1, AMY1A, DIP2B, RP11-428P16.3, CEP350, CCN4, PIK3C3,
RNF169, PLXNC1, PRR14L, NCSTNP1, BLOC1S5-TXNDC5, ZNF623, ASXL2, BBOX1, MTATP6P7, EIF4EBP2, RBM22P7, ARHGAP5, RREB1, SCGB2A1, OR52B1P, CTB-95B16.1, AKAP13, NAIP, CP, EP300, TET2, CTD-2114J12.1, USP34, MYCBP2, RP11-690D19.4,
CNOT1, GOLGB1, AMY1B, MRPL51P2, VPS13B, M1AP, ACOT11, IGLJ3, LCOR, TLR5, ZNF37A, ZNF663P, ZNF208, SPTLC3, OR13Z2P, ARFGEF1, ZBTB20, TULP4, ALPK1, IGKV3-11, ACP3, B4GALNT2, RP11-507K12.1, CYB5R5, AFF1,
KMT2C, CLASP1, ZNF675, MLH3, CTC-471F3.5, TTC9, MAGEA4, RP11-484L7.2, LPCAT2, SMCR8, MUC1, CXCL9, IFNK, RP11-489M13.3, MTCYBP15, IGKV1D-8, AKR1B15, MOB3B, RP11-72M10.5, RP11-65B7.2, NF1, TMEM131, ZEB2, INTU, GADL1,
CXCL11, FAM47E, NOPCHAP1, CTC-461H2.3, SP1, MED13, FGF13, LCLAT1, PARP4, CFLAR, CLIC5, ERVW-1, KDM5A, RP11-529A4.10, ADGRE2, FBXL20, ZNF471, CYBB, SETD2, RSF1, TLR1, AL023806.1, LSM1P1, AGO3, TBC1D5,
NIPBL, AGO1, PHF3, VCAN, MAGEB3, OR5AW1P, MXRA5, RP11-274B21.1, IGHV6-1, IGLV3-10, IGKV4-1, SMAD2, ASS1P11, NIN, KDM3B, RP11-187E13.3, SLC34A2, MYO9A, POLR3GP1, CTD-2287O16.1, FAM228B, RP11-93M12.1, PRIMA1, KLK8, TMPRSS11GP,
RP11-85L21.5, KIF1B, PARP14, SPECC1, TMLHE, ESRP1, SLC1A3, IGKJ4, CST1, EMX2, MTRNR2L12, WDR49, TIGD1, AC233755.2, CXCL10, AC018717.2, MYLK3, SMG1, IGKV1-39, FMN1, RP11-322A17.3, IGKJ5, RP11-667M19.1, NPAS3, MGA
